Organism: Mus musculus
Source: Gene Ontology annotations
Aspect: molecular function
Evidence codes: IEA electronic annotation; ISO sequence orthology

Genes annotated directly (2):
- Hspa8 (heat shock protein family A (Hsp70) member 8): enables, ISO; IEA
- Ptgdr2: enables, ISO

GO term: prostaglandin binding
Binding to prostaglandin.
Identifier: GO:1904593
Parent terms: is a fatty acid derivative binding
